# regulation of leukocyte cell-cell adhesion

Organism: Homo sapiens
Source: Gene Ontology annotations
Aspect: biological process
Further genes annotated only to more specific terms: 351
Evidence codes: IEA electronic annotation; IMP mutant phenotype

Any process that modulates the frequency, rate or extent of leukocyte cell-cell adhesion.

Genes annotated directly (6):
- BCL6 (BCL6 transcription repressor): involved in, IEA
- FUT4 (fucosyltransferase 4): involved in, IMP PMID:23192350
- FUT7 (fucosyltransferase 7): involved in, IMP PMID:23192350
- FUT9 (fucosyltransferase 9): involved in, IMP PMID:23192350
- HHLA2 (HHLA2 member of B7 family): involved in, IEA
- JAK3 (Janus kinase 3): involved in, IEA

Identifier: GO:1903037
Synonyms: regulation of leukocyte adhesion; regulation of leukocyte cell adhesion
Parent terms: is a regulation of cell-cell adhesion
Regulates: regulates leukocyte cell-cell adhesion
Child terms with annotated genes: regulation of monocyte aggregation (3); negative regulation of leukocyte cell-cell adhesion (141); positive regulation of leukocyte cell-cell adhesion (248); regulation of leukocyte adhesion to vascular endothelial cell (40); regulation of T cell costimulation (5)
